Organism: Gallus gallus
Source: Gene Ontology annotations
Aspect: cellular component
Evidence codes: IEA electronic annotation

Genes annotated directly (1):
- SDCBP (syndecan binding protein): part of, IEA

GO term: interleukin-5 receptor complex
A protein complex that binds interleukin-3; comprises an alpha and a beta subunit. The alpha chain is specific to the interleukin-5 receptor, whereas the beta chain is shared with the receptors for granulocyte-macrophage colony-stimulating factor and interleukin-3.
Identifier: GO:0005895
Synonyms: IL-5 receptor complex
Parent terms: is a plasma membrane signaling receptor complex
